Organism: Mus musculus (genes given as human orthologs)
Source: Harmonizome dataset MPO Gene-Phenotype Associations
Set type: phenotype
Association: gene-phenotype associations from phenotyping studies of knockout mice
Measurement: association by various assays depending on phenotype

Genes (1105):
SLC9A1, BCAT2, FIGN, CCKBR, GRIN2D, GARS1, PGAP3, ADORA2A, SOX2, DLL1, KLHL1, HDGF, SFRP2, LACTB2, NIPSNAP1, NTRK3, KIF14, LEP, CASP6, DLG3, KIF1A, TACC3, ARHGAP10, CDH8, EN1,
DLX5, GRIN2A, ABCD1, CAMK2B, PEDS1, KCNV1, ARRDC3, NPC1, HNF4G, AFG3L2, COL10A1, GPR37, MN1, CDK5, DRD3, ADCYAP1R1, SLC17A5, GABRG2, SMAD3, ZFHX3, CYP7A1, NPBWR1, UNC5C, TTLL1, MYMK,
FGF14, LIMK1, ESRP1, ATP1A2, GRIN2C, PROP1, TAAR1, CDKN2C, CES1, BRAF, NOTO, SIGMAR1, ASL, GUSB, GNAO1, ZIC5, CHP1, ELF3, PCDH15, FOXB1, ENAH, PRF1, AAAS, CERK, ESR1,
SPRED1, OTOG, XBP1, NAPA, TNF, ATG4C, CA8, NOTCH3, LAMB2, PTGER1, WWTR1, GLI2, PURA, TRPC3, PTRH2, NDRG1, CTH, MPV17, ERBB4, PPT2, RHBDF1, CTNS, ABL2, IGF2BP1, MAFB,
CNTNAP1, TNC, PNPLA6, JAG1, LGALS8, CPLX2, STAC3, MC2R, EPHA3, MUSK, ATM, COL4A3, CREB3L1, LGI1, ADIPOR1, CASR, SLC6A9, ZNF423, NREP, BTBD9, TBCE, MINDY1, ADGRL2, BBS5, TRIM2,
LPIN1, GOLM1, ITPR1, LDB3, FOS, LRP4, CNR1, LTBP3, NR1H2, SIRT4, CDKL5, CPLX1, CHRNA7, SFSWAP, HRH1, SSTR1, ADGRG6, LRTOMT, NAPB, LDLR, TWIST2, SHANK3, PCCA, KLC2, HTR2C,
TOP2B, USP42, NFKB1, NPAS4, GABBR1, MIR128-2, JAM3, PLIN5, WNT3A, PSTPIP2, TRIM54, CYCS, BAZ1B, LRP5, DDC, GPR50, SLITRK1, PPARGC1A, CLCN6, NTRK2, FOXG1, MAP1B, FEZF2, SV2C, GABRB3,
AGTPBP1, TSHZ3, H6PD, CLCN1, CHRNA1, ITPA, IMPA1, SOD2, PDGFRA, S1PR2, AP3D1, CP, EN2, GATM, ATP6V0A4, MAOA, OCA2, DKK3, TOR1A, GSTA3, AADAT, GNAS, TERC, CTSA, MYCN,
ZC3HC1, ELMOD1, ATP7A, DNM3OS, PPP1R3B, BCS1L, CAV1, DLL3, MIR96, PMP22, INPP4A, HCN2, OPRK1, ROBO3, DAB1, SELENOP, HIP1, MSRA, ACTA1, CD81, SLC30A4, HSPD1, NLK, CAMK4, LEPR,
GRK5, AIRE, CYBB, NPY2R, ASPNAT, ANKH, ARAF, ELOVL4, AQP1, EPCAM, OPRD1, DLX2, CARS2, CHN1, GBX1, NPC2, EDARADD, TTL, GJB6, HRH3, DUSP1, HCRT, CLRN1, CX3CR1, HEXB,
ERRFI1, TH, TMC8, SPTBN4, HELLS, TNNI3, SLC6A2, LCLAT1, KLF14, SRR, MC3R, TIMP3, KEL, SYTL1, NSUN2, FBXO11, CYBA, ADGRG1, FGF9, CACNA2D3, RYK, FKBP9, A2M, NFASC, CLCN3,
CLP1, RPL27A, MGLL, ZIC1, ATG4B, RETREG3, SLC26A4, WNT7A, LHFPL5, CYP19A1, OPN4, GRIA1, USP22, STX1B, ARSB, SPR, ABCA2, ARL6IP5, BMAL1, CDK4, ASCC3, CHD2, RND3, GJC2, PLXNA2,
SLC19A2, SEZ6, ATXN3, GSTM5, GRIN3B, SYNGAP1, MEOX2, XIRP2, PKD2L2, CBL, CREM, IL2RB, BRPF1, PRKN, ZIC4, EPB41L3, RCAN2, GRPR, UGT8, RAI1, OAT, GRHL3, PTS, COPS4, ATP2A2,
HOXC8, TTLL4, ABCG1, KCNMA1, SLC12A2, MAP6, CCR5, TMC1, BDNF, MSI1, FAM117B, ANK3, DHCR7, CADPS2, ALDH5A1, BSN, IDUA, PTHLH, FOXA2, PEX2, OPRM1, CNTNAP2, ZDHHC13, SUZ12, PRNP,
CRTC1, CDKN2A, ERCC1, BCKDK, APAF1, PER2, REN, PRSS12, CCDC120, MCM2, SHC1, ARVCF, VIPR2, SOBP, PLA2G6, MTM1, ATOX1, SLC38A10, ELK3, DBT, CALB1, LPAR5, HMGB1, CLN8, TMOD2,
NR1D2, PPARGC1B, VLDLR, NDUFS4, CERS6, IL1R1, SNAI2, VPS54, CASP3, MCOLN3, ARHGEF4, ETHE1, BBS1, DLG5, IFNG, POU4F3, CACNG2, GPR33, MKKS, NCF1, NRCAM, TOM1L2, RAD23B, GRIN2B, AGPAT2,
FOXO6, PIKFYVE, PTPN9, MAPK3, VAT1L, SNRPN, CAMK2A, LRRC4, PLOD1, SGCG, BARX2, MYG1, ANKS1B, NEUROG2, MYOG, CACNA1B, GNA11, POMC, PZP, ARSA, VIM, NCOA3, PI4K2A, TRMT1L, CLN6,
ACOT13, RGS4, SPTBN2, SLC6A3, TMPRSS3, PPP1R1B, C1QBP, SLC23A1, CIT, KCNB2, NHLH2, DOCK3, PPM1F, GMNN, KIF13A, AKT1, GABRA1, GALR2, PTPRG, SLC6A4, ESR2, NEB, SLITRK6, ATRN, SLC1A7,
CNTN1, SEPTIN8, CCR10, STK36, SLC34A1, FKBP8, SACK1G, RB1, TRAK1, SCN1B, SLC6A5, KLHDC2, VNN1, MAPKBP1, IKBKG, ARCN1, TP53, SIRT2, NOX3, TGFB1, KRT16, VPS13A, ADGRL3, LYST, USP2,
CFL1, UCN2, RELN, TPH2, ZDHHC17, GRM5, SETMAR, WHRN, LAMA4, PREX2, DRD4, STEAP4, AQP2, FOXI1, MRO, CLOCK, SIL1, BTD, ARID4A, ATXN1L, SLC12A5, OPA3, CERS1, PIP5K1C, BLOC1S5,
NKX6-1, KCNIP3, ESPN, PSIP1, ATP13A2, P2RX7, PPT1, CCDC7, PROX1, ADAM22, BICC1, TRIP11, ATP1A3, RORB, ENPP1, GABRB2, SKOR2, NEU1, SLC32A1, COMMD3-BMI1, CHRM1, KY, GPR161, CSMD1, INS,
FGFR3, PAX1, GFUS, NEURL1, SPARC, SOCS7, TTPA, GPR37L1, COQ9, CACNA1G, NINJ1, KALRN, GDF15, PTPRF, GPRASP1, DYNC1H1, CFTR, PITX3, CHAT, ZMPSTE24, SUCO, MMUT, GCNT2, APOD, SLC17A6,
HEXA, KCNJ11, CHST3, PDPN, UBE4B, RTN4R, DOK7, ASXL2, CEP41, BRCA1, HPRT1, CTNNA2, CELF4, NPY1R, HOXB8, GRIN1, SCNN1A, DISC1, AHI1, LOX, B4GALNT3, NTN1, DBP, NEUROD4, GPR21,
DBNL, COX6A1, SPAST, SRGAP3, GIT1, ERCC6, TNIK, MBOAT7, CHD7, SMPDL3B, IFIT2, AGRN, CACNA1A, SLC19A3, VANGL2, UBR1, FAAH, MYO7A, HERC1, ZNF106, GRXCR1, GNAL, SLC17A8, HOXD10, ACTL6B,
OTX1, CTSD, DPCD, GABBR2, ELFN1, INPPL1, ATXN1, GRM2, MCHR1, PCSK1N, HTR1A, MARK4, NR4A3, TK2, KCNJ6, SHANK1, WFS1, GNAQ, TCF7L2, SLC6A1, NFIX, POU3F4, FMR1, MAPK6, DRD1,
PLCB1, ATP2B2, SNIP1, MPZ, HTR2A, TUBA1A, CAVIN1, GPR83, DYNC1LI1, GLRA1, GABRA3, RLN3, KCNJ16, CACNB4, CRHR2, TNFAIP1, HMX2, NHERF1, NPHP3, LAMA2, DMBX1, COL1A2, ADH7, QKI, CREBBP,
LMO4, POU4F1, ALS2, CLSTN1, RYR3, NOXO1, SYNPO, BASP1, ATP1B2, NMNAT2, RGS7, LIMK2, ID4, KCNA1, GHSR, KIAA1549, MAGED1, SERPINA6, DLG4, STUB1, PDE10A, MYH4, CCNYL1, VEGFA, EPM2A,
SCNN1G, HIF1AN, LTN1, CYS1, MFSD2A, RUNX3, EIF4H, FIG4, ACP2, ILF3, PDE6B, F5, NEUROD1, PGD, NTSR1, HDAC4, RSBN1, NGFR, SMOC1, KANSL1, BAHCC1, SLC7A8, SHANK2, PDYN, DST,
RASD2, OLIG2, SLC27A4, MYO5A, CEP19, HMX3, DRD2, PTPRR, NDFIP2, GPRC5B, SELENOM, SELP, CSTB, CDO1, DECR1, GAA, DYNC1I2, ITPKB, SLC9A6, GRIA4, NGF, PAH, PTGES3, APBA1, KCNJ12,
ZEB1, THBS2, TMUB1, CLPP, VAMP1, AP4E1, AARS1, XIAP, POU2F2, MCOLN1, HDAC2, ITGB5, TBX10, DNASE1L2, MAGEL2, FABP7, ASPA, CLU, FGFRL1, DGAT1, HFE, PEX13, IDS, BABAM2, VIPR1,
FOXJ1, ATP8A2, DCC, MGAT2, SSTR2, FGF3, GAN, PFDN5, SLC45A2, NRG1, ETV4, KL, NEGR1, UCHL1, NMU, SIX1, PRKAB1, PRDX6, MYH6, OTC, NEUROD2, SPG7, ARX, FXR2, NAGLU,
NR4A2, PTPN2, STX11, SCO2, PSAP, HMOX1, STX1A, PINK1, PROKR2, NTSR2, NLGN3, RAC3, CNP, FECH, SNCA, TUBB2B, LMF1, STON2, TPP1, B4GALT2, LPAR1, SELE, CLN3, REEP1, SH3GL2,
SLC41A3, CEND1, LRIG2, AP3B1, GAS1, BACE1, SLC25A38, DNAH5, SRRM4, IREB2, CHRNG, F3, TLR4, PDE11A, LRRC7, FOXP2, FHL1, EBF2, ATCAY, PACS2, APOE, SGF29, OTOP1, STARD10, PEX7,
APP, MYSM1, ASIP, HTR1B, COL19A1, PLIN2, ADAM23, CD86, PRX, TMIE, SLC1A1, WNT1, B3GALT2, NXPH3, TK1, FBXO45, IGHMBP2, UNC79, LMNA, HIPK2, CCKAR, UCP2, USH1G, LOC102723475, GRM8,
SCN1A, EPHB2, FEZ1, DSCAM, CTSF, EFNB2, OPHN1, MYH10, EIF2AK3, SLC6A8, MYO6, SCYL1, KCNA2, SLC18A2, DCR, LBX1, RORA, NPY6RP, EGR3, NTF3, TMEM176B, CACNA1S, SPART, TENM4, CACNA2D2,
EGR2, DMD, GLRB, SIRT1, RALBP1, LRRTM1, ERBB3, GRK6, GNG2, FA2H, CFL2, FXR1, SNAP25, ATXN7, CYP11A1, IFT20, NPEPPS, DAO, PLCB4, CHRNB3, PTGER4, GRIA3, CHRD, DDIT3, LARGE1,
AGA, GALC, NBEA, KCNQ1, SCN8A, DRD5, GRM1, CER1, PRSS50, ATN1, GLB1, ADRA1D, GBA1, CBLN1, AIFM1, CHRNA4, MAPT, ATL1, MAOB, ATP1A1, CEBPA, LMX1A, ATF2, ATP8A1, PTPRD,
BSX, CHRM4, ITPRID2, PLAT, GRIA2, L1CAM, ADCYAP1, MECOM, E2F5, GAL3ST1, USP14, ATP5IF1, TACR1, CELSR1, PHOX2A, SLC18A3, SPNS1, PTPRA, TGM1, SP4, LYZ, HMBS, HRH2, EPG5, ABCD2,
PDLIM5, CACNA1C, NPTN, PRPSAP2, BLOC1S4, ADCY5, RAD18, SCN3A, NTAN1, ATXN2, FAM20C, KCNH1, TRIB3, FAM151B, RYR1, HOXB2, MID1, CREB1, ANK2, UBE3A, ADIPOR2, LRP6, TWIST1, MMP14, TSC1,
ACHE, KCNN2, SYT2, FZD4, TRIB2, LGI4, PHYH, PLP1, SYNJ1, CHRNE, LRIG3, USH1C, EHMT1, OGG1, VAC14, POU4F2, CKMT1A, PRDM4, MECP2, CLDN19, ZIC2, SLC13A5, CPAP, AFF1, HTRA2,
SELENON, SMAP1, RAB27A, ABCA3, GTF2IRD1, BLOC1S6, TLR2, PITPNA, CDH23, AGTR2, NPY, DRG2, MARCHF9, PJVK, FTO, TWSG1, SLC4A2, TMEM68, HYDIN, PDE1B, HSPG2, HMGN1, VGF, OXTR, SMPD1,
NOS3, TAL2, GTF2I, EPHA4, CISD2, MAPK10, GRID2, DES, CLK1, IL6, NPAS3, FGF21, DNAJC5, HTT, MAG, PARK7, MYO15A, ABHD12, APC2, THRA, MTMR2, COL1A1, ATP7B, ASS1, KCNJ10,
AGT, NT5E, ORC4, OSTM1, PPARG, PRG4, ID2, PSEN1, HSD17B4, RBP4, PHEX, SCX, GSE1, SH3KBP1, SAMD4A, CANX, YIPF1, LIPI, SLC7A10, PRKAR2B, ACAN, DCTN1, HOXA1, CLIC5, GFI1,
COL2A1, TBX1, PCK1, SCN10A, HAX1, HTR6, ETV1, VDR, SLC12A6, GABRA5, FOXP3, MC4R, SMN1, STAU1, CTNNB1, MBP, CPE, CPEB3, HOXB1, NCOR2, COX4I1, AGRP, AP3B2, LSAMP, EFNB3,
EYA1, DNM1, RGN, ATOH1, THRB

Gene set: abnormal voluntary movement
anomaly in coordinated movements executed with a purpose and can be improved by learning and/or experience (Mammalian Phenotype Ontology, MP_0003491)
Link: http://www.informatics.jax.org/searches/Phat.cgi?id=MP:0003491
